Organism: Homo sapiens
Source: TFLink, small-scale evidence

Targets (25):
- ATF4 (activating transcription factor 4): inferred by curator [TRRUST]; PMID 24308964, 29087512
- CA9 (carbonic anhydrase 9): inferred by curator [TRRUST]; PMID 29087512, 20110259
- CDKN1A (cyclin dependent kinase inhibitor 1A): inferred by curator [TRRUST]; PMID 29087512, 18632985
- CDKN2A (cyclin dependent kinase inhibitor 2A): inferred by curator [TRRUST]; PMID 18558095, 29087512
- HDAC3 (histone deacetylase 3): inferred by curator [TRRUST]; PMID 11804585, 29087512
- HOXB13 (homeobox B13): inferred by curator [TRRUST]; PMID 29087512, 19013255
- IL10 (interleukin 10): inferred by curator [TRRUST]; PMID 29087512, 17610967
- IL5 (interleukin 5): inferred by curator [TRRUST]; PMID 29087512, 16922677
- JUN (Jun proto-oncogene, AP-1 transcription factor subunit): inferred by curator [TRRUST]; PMID 29087512, 10523670
- KLF4 (KLF transcription factor 4): inferred by curator [TRRUST]; PMID 21118993, 29087512
- MEF2A (myocyte enhancer factor 2A): inferred by curator [TRRUST]; PMID 10748098, 29087512, 17179159
- MMP13 (matrix metallopeptidase 13): inferred by curator [TRRUST]; PMID 19423655, 29087512, 17656568
- PTGES (prostaglandin E synthase): inferred by curator [TRRUST]; PMID 29087512, 19115247
- PTGS2 (prostaglandin-endoperoxide synthase 2): inferred by curator [TRRUST]; PMID 18820298, 29087512
- PTPA (protein phosphatase 2 phosphatase activator): inferred by curator [TRRUST]; PMID 18045992, 29087512
- PTPRA (protein tyrosine phosphatase receptor type A): inferred by curator [TRRUST]; PMID 18045992, 29087512
- RECK (reversion inducing cysteine rich protein with kazal motifs): inferred by curator [TRRUST]; PMID 22781396, 29087512
- RUNX2 (RUNX family transcription factor 2): inferred by curator [TRRUST]; PMID 29087512, 19509297
- SLC2A4 (solute carrier family 2 member 4): inferred by curator [TRRUST]; PMID 29087512, 23899560
- SMAD4 (SMAD family member 4): inferred by curator [TRRUST]; PMID 23817620, 29087512
- TGIF1 (TGFB induced factor homeobox 1): inferred by curator [TRRUST]; PMID 29087512, 17610967
- TGIF2 (TGFB induced factor homeobox 2): inferred by curator [TRRUST]; PMID 29087512, 17610967
- VCAM1 (vascular cell adhesion molecule 1): inferred by curator [TRRUST]; PMID 29087512, 19281832
- VEGFA (vascular endothelial growth factor A): inferred by curator [TRRUST]; PMID 29087512, 19509297
- WT1 (WT1 transcription factor): inferred by curator [TRRUST]; PMID 18064385, 29087512

Transcription factor: HDAC4 (histone deacetylase 4)
